Gene set: erythrose 4-phosphate/phosphoenolpyruvate family amino acid metabolic process
Species: Homo sapiens
Database: Harmonizome dataset GO Biological Process Annotations
Description: The chemical reactions and pathways involving erythrose 4-phosphate/phosphoenolpyruvate family amino acid. (Gene Ontology, GO_1902221)
Link: http://amigo.geneontology.org/amigo/term/GO:1902221
Set type: biological process
Association: gene-biological process associations from curated gene annotations
Measurement: association by literature curation

Genes (10):
TAT, PCBD1, HPD, GSTZ1, PAH, HGD, FAH, SPR, QDPR, KYAT1
